Organism: Xenopus tropicalis
Source: Gene Ontology annotations
Aspect: biological process
Evidence codes: IBA biological aspect of ancestor; IEA electronic annotation

Genes annotated directly (4):
- ttn (titin): acts upstream of or within, IEA
- mylk3 (myosin light chain kinase 3): involved in, IBA
- fhod3 (formin-like 3): involved in, IBA
- tcap (titin-cap): involved in, IBA

Further genes annotated to more specific terms (2):
nebl nrap

GO term: cardiac myofibril assembly
The process whose specific outcome is the progression of the cardiac myofibril over time, from its formation to the mature structure. A cardiac myofibril is a myofibril specific to cardiac muscle cells.
Identifier: GO:0055003
Synonyms: cardiac myofibril development; cardiac myofibril morphogenesis
Parent terms: is a myofibril assembly; part of cardiac muscle cell development
Child terms with annotated genes: cardiac muscle thin filament assembly (2)
